RAB1B (Homo sapiens): relations recorded in curated interaction databases

RAB1B interacts with AAR2 (BioGRID) [PMID 28515276]; ACE2 (BioGRID) [PMID 34709727, 36057605]; ACTL6A (BioGRID) [PMID 26186194]; AGR2 (BioGRID) [PMID 30575818]; AHSA1 (BioGRID) [PMID 26344197]; AKAP1 (BioGRID) [PMID 34079125]; ANO7 (BioGRID) [PMID 32176628]; APP (BioGRID) [PMID 21832049]; ARF1 (BioGRID) [PMID 26344197]; ARF6 (BioGRID) [PMID 34079125]; ATG16L1 (BioGRID) [PMID 37689310]; ATP1A1 (BioGRID) [PMID 26344197]; ATP1A3 (BioGRID) [PMID 26344197]; ATP1B1 (BioGRID) [PMID 26344197]; ATP1B3 (BioGRID) [PMID 26344197]; ATP6V0A2 (BioGRID) [PMID 35271311]; BAG1 (BioGRID) [PMID 34428256]; BAG3 (BioGRID) [PMID 23824909]; BAG6 (BioGRID) [PMID 30804014]; BAP1 (BioGRID) [PMID 35446349]; BSG (BioGRID) [PMID 34709727]; BZW2 (BioGRID) [PMID 26186194]; CANX (BioGRID) [PMID 26344197]; CAPZB (BioGRID) [PMID 35271311]; CAV2 (IntAct/BioGRID) [PMID 31980649].
RAB1B interacts with CCDC47 (BioGRID) [PMID 26344197]; CCNF (BioGRID) [PMID 36114006]; CD177 (IntAct) [PMID 21193407]; CDC34 (BioGRID) [PMID 29564676]; CDC42 (BioGRID) [PMID 26344197, 31871319]; CDC73 (BioGRID) [PMID 27462432]; CFTR (IntAct) [PMID 36012204]; CHD3 (BioGRID) [PMID 28977666]; CHM (IntAct/BioGRID/HPRD) [PMID 9437002, 26186194, 28514442, 33961781]; CHML (IntAct/BioGRID) [PMID 26186194, 28514442, 33961781]; CHMP4B (BioGRID) [PMID 31586073]; CIT (BioGRID) [PMID 31586073]; CLEC16A (BioGRID) [PMID 36538041]; CLEC4D (BioGRID) [PMID 34709727]; CLEC4E (BioGRID) [PMID 34709727]; CNDP2 (BioGRID) [PMID 35831314]; CNPY3 (BioGRID) [PMID 36966971]; COG2 (BioGRID) [PMID 35271311]; COG3 (BioGRID) [PMID 35271311]; CTBP1 (IntAct) [PMID 31041561]; CUL3 (IntAct/BioGRID) [PMID 26949739]; CUL4A (BioGRID) [PMID 32235678]; CUX1 (BioGRID) [PMID 35271311]; CYC1 (BioGRID) [PMID 26344197]; CYP4F8 (IntAct) [PMID 29433439].
RAB1B interacts with DBN1 (IntAct) [PMID 29433439]; DHRS7B (BioGRID) [PMID 26344197]; DLST (IntAct/BioGRID) [PMID 29128334]; DNAJA3 (BioGRID) [PMID 26344197]; DSP (BioGRID) [PMID 35831314]; DUT (BioGRID) [PMID 26344197]; DYNC1LI1 (BioGRID) [PMID 28718761]; EED (BioGRID) [PMID 24457600]; EMC2 (BioGRID) [PMID 27342126]; ERBB2 (IntAct/BioGRID) [PMID 35384245]; ERGIC1 (BioGRID) [PMID 35271311]; ESR1 (IntAct/BioGRID) [PMID 31527615]; ESR2 (BioGRID) [PMID 29509190]; ETFA (BioGRID) [PMID 26344197]; EZH2 (BioGRID) [PMID 36517590]; FANCD2 (BioGRID) [PMID 31180492]; FASTKD3 (IntAct) [PMID 20869947]; FURIN (BioGRID) [PMID 34709727]; GDI1 (IntAct/BioGRID/HPRD) [PMID 8836150, 26186194, 28514442, 33961781, 35271311]; GDI2 (IntAct/BioGRID) [PMID 26186194, 26344197, 28514442, 33961781, 35271311]; GOLGA2 (IntAct/BioGRID/HPRD) [PMID 11306556, 15796781, 35271311]; GOLGA5 (BioGRID) [PMID 35271311]; GORASP2 (BioGRID) [PMID 35271311]; GPBP1 (IntAct) [PMID 29433439]; HDAC6 (BioGRID) [PMID 35676659].
RAB1B interacts with HDLBP (BioGRID) [PMID 36244648]; HEXIM1 (BioGRID) [PMID 29845934]; HLA-B (IntAct) [PMID 17353931]; HNF4A (BIND) [PMID 14988562]; HNRNPL (BioGRID) [PMID 35831314]; HSD17B12 (BioGRID) [PMID 26344197]; HSPA5 (BioGRID) [PMID 36042349]; HSPA8 (BioGRID) [PMID 32687490]; HSPD1 (BioGRID) [PMID 22863883]; IFITM3 (BioGRID) [PMID 34709727]; KDSR (BioGRID) [PMID 26344197]; KIF14 (BioGRID) [PMID 31586073]; LAMP1 (BioGRID) [PMID 35271311]; LAMP2 (BioGRID) [PMID 34079125]; LAMP3 (BioGRID) [PMID 34079125]; LAMTOR1 (BioGRID) [PMID 34079125]; LDAF1 (BioGRID) [PMID 33961781]; LDHA (BioGRID) [PMID 26344197]; LDHB (BioGRID) [PMID 26344197]; LDHC (BioGRID) [PMID 26344197]; LINC00632 (BioGRID) [PMID 36527092]; LRRK2 (IntAct/BioGRID) [PMID 26824392, 31046837, 32227113]; LSM2 (BioGRID) [PMID 22863883]; LTK (IntAct/BioGRID) [PMID 35384245]; MAP3K7 (IntAct) [PMID 32227113].
RAB1B interacts with MAPT (IntAct) [PMID 26269332, 35063084]; MCC (IntAct) [PMID 17353931]; MICAL1 (BIND/IntAct/HPRD) [PMID 15796781]; MICAL3 (BIND/HPRD) [PMID 15694364]; MICALL1 (IntAct) [PMID 29433439]; MIF (BioGRID) [PMID 35271311]; MT-CO2 (BioGRID) [PMID 26344197]; MYC (BioGRID) [PMID 36424410]; NBR1 (BioGRID) [PMID 33545068]; NCAPD3 (IntAct) [PMID 29028794]; NDUFS8 (BioGRID) [PMID 26344197]; NPC1 (BioGRID) [PMID 33144569]; NR3C1 (BioGRID) [PMID 31182584]; NSF (BioGRID) [PMID 35271311]; OCRL (IntAct/BioGRID) [PMID 21378754, 25107275, 32203420]; OPTN (BioGRID) [PMID 31723608, 33545068]; PANK4 (BioGRID) [PMID 35271311]; PDCD6 (BioGRID) [PMID 26344197]; PDHA1 (IntAct/BioGRID) [PMID 29128334]; PEPD (BioGRID) [PMID 35831314]; PHB1 (BioGRID) [PMID 26344197]; PINK1 (BioGRID) [PMID 31300519]; PITPNC1 (IntAct) [PMID 26977884]; PLEKHA2 (BioGRID) [PMID 19786618]; PLEKHA4 (IntAct/BioGRID) [PMID 29433439, 31091453].
RAB1B interacts with PLEKHN1 (IntAct) [PMID 29433439]; PLIN3 (BioGRID) [PMID 26344197]; PMAIP1 (BioGRID) [PMID 32913203]; PPM1H (IntAct) [PMID 31663853]; PRC1 (BioGRID) [PMID 31586073]; PRKACB (IntAct) [PMID 29433439]; PRKN (BioGRID) [PMID 35256949, 35509820]; PSMA1 (IntAct/BioGRID) [PMID 29568061]; PTPN11 (IntAct) [PMID 35384245]; RAB10 (BioGRID) [PMID 35271311, 35831314]; RAB11A (BioGRID) [PMID 22939629]; RAB11B (BioGRID) [PMID 22939629, 26344197, 35271311]; RAB13 (BioGRID) [PMID 35271311]; RAB14 (BioGRID) [PMID 35271311]; RAB1A (IntAct/BioGRID) [PMID 26186194, 26344197, 28514442, 30323948, 33961781, 35271311 and 1 more]; RAB2A (BioGRID) [PMID 26344197, 34079125, 35271311]; RAB2B (IntAct/BioGRID) [PMID 28514442]; RAB33B (BioGRID) [PMID 26186194, 33961781]; RAB5A (BioGRID) [PMID 26344197]; RAB5B (BioGRID) [PMID 26344197]; RAB5C (BioGRID) [PMID 26344197, 34079125]; RAB6A (BioGRID) [PMID 26344197]; RAB6B (BioGRID) [PMID 26344197]; RAB7A (BioGRID) [PMID 26344197]; RAB8A (IntAct/BioGRID) [PMID 22011575, 22939629].
RAB1B interacts with RAB8B (IntAct/BioGRID) [PMID 26186194, 28514442, 33961781, 35271311]; RAB9A (IntAct/BioGRID) [PMID 29568061, 34079125]; RABAC1 (BioGRID) [PMID 35271311]; RABGGTA (IntAct/BioGRID) [PMID 26186194, 28514442, 33961781]; RABIF (IntAct/BioGRID) [PMID 28514442, 32296183, 33961781, 35271311]; RAC1 (BioGRID) [PMID 31871319]; RAF1 (BioGRID) [PMID 36244648]; RAP1B (IntAct) [PMID 24605759]; RAP1GDS1 (BioGRID) [PMID 26186194, 33961781]; RAP2C (BioGRID) [PMID 26344197]; RAPGEF3 (IntAct) [PMID 24605759]; RBM14 (BioGRID) [PMID 33961781]; RDH13 (BioGRID) [PMID 26344197]; RHOA (BioGRID) [PMID 31871319]; RHOC (BioGRID) [PMID 31871319]; RNF26 (BioGRID) [PMID 26186194]; RNH1 (BioGRID) [PMID 22863883]; RPN1 (BioGRID) [PMID 26344197, 34079125]; RPN2 (BioGRID) [PMID 26344197]; RTN4 (BioGRID) [PMID 35271311]; RUSC2 (BIND/IntAct/HPRD) [PMID 15796781]; RYBP (IntAct) [PMID 34316702]; SCAMP1 (BioGRID) [PMID 35271311]; SCFD1 (BioGRID) [PMID 35271311]; SEC61B (BioGRID) [PMID 35271311].
RAB1B interacts with SFT2D3 (BioGRID) [PMID 35271311]; SLC16A11 (IntAct) [PMID 28666119]; SLC30A6 (BioGRID) [PMID 35271311]; SMARCC2 (IntAct/BioGRID) [PMID 21988832]; SNCA (BioGRID) [PMID 36634849]; SSRP1 (BioGRID) [PMID 26344197]; STK24 (IntAct) [PMID 32227113]; STX12 (BioGRID) [PMID 26344197]; STX7 (BioGRID) [PMID 26344197]; SYT6 (BioGRID) [PMID 33961781]; TAB1 (IntAct) [PMID 32227113]; TBC1D20 (IntAct) [PMID 32227113]; TECR (BioGRID) [PMID 26344197]; TM9SF3 (BioGRID) [PMID 35271311]; TMCO1 (BioGRID) [PMID 26344197]; TMED2 (BioGRID) [PMID 26344197, 35271311]; TMED7 (BioGRID) [PMID 35271311]; TMPRSS2 (BioGRID) [PMID 34709727]; TMPRSS4 (BioGRID) [PMID 34709727]; TOMM20 (BioGRID) [PMID 35271311]; TOMM22 (IntAct/BioGRID) [PMID 29568061]; TOMM40 (BioGRID) [PMID 26344197, 35271311]; TOMM40L (IntAct/BioGRID) [PMID 21988832]; TRAF6 (BioGRID) [PMID 36346305]; TRIM28 (BioGRID) [PMID 29955894].
RAB1B interacts with TRIM67 (BioGRID) [PMID 36215168]; TUBB1 (BioGRID) [PMID 33961781]; TYRO3 (IntAct/BioGRID) [PMID 35384245]; UBL4A (BioGRID) [PMID 23246001]; UCHL3 (BioGRID) [PMID 30559450]; UQCRC2 (BioGRID) [PMID 26344197]; UQCRQ (BioGRID) [PMID 26344197]; VAMP3 (BioGRID) [PMID 35271311]; VAPA (BioGRID) [PMID 26344197]; VDAC1 (BioGRID) [PMID 35271311]; VHL (IntAct/BioGRID) [PMID 17353931]; VPS13C (BioGRID) [PMID 33961781]; WDR5 (BioGRID) [PMID 33022573]; YIF1B (BioGRID) [PMID 35271311]; YIPF5 (BioGRID) [PMID 35271311]; ZCCHC10 (IntAct) [PMID 29433439]; ZDHHC5 (IntAct) [PMID 31402609]; ZRANB1 (BioGRID) [PMID 35944360].